# Myoclonic Epilepsies

Organism: Homo sapiens
Source: Rat Genome Database disease ontology annotations
Evidence codes: EXP inferred from experiment; IAGP association of genotype and phenotype

A clinically diverse group of epilepsy syndromes characterized either by myoclonic seizures or by myoclonus in association with other seizure types. Myoclonic epilepsy syndromes are divided into three subtypes based on etiology: familial, cryptogenic, and symptomatic (i.e., occurring secondary to known disease processes such as infections, hypoxic-ischemic injuries, trauma, etc.).

Genes annotated directly (37):
- ACTB (actin beta): IAGP from ClinVar PMID:25741868
- ADSL (adenylosuccinate lyase): IAGP from ClinVar PMID:25741868
- CACNA1B (calcium voltage-gated channel subunit alpha1 B): IAGP from ClinVar PMID:25741868
- CACNA1G (calcium voltage-gated channel subunit alpha1 G): IAGP from ClinVar PMID:25741868
- CARS2 (cysteinyl-tRNA synthetase 2, mitochondrial): IAGP from ClinVar PMID:25741868
- CHRNA2 (cholinergic receptor nicotinic alpha 2 subunit): IAGP from ClinVar PMID:28492532
- CIC (capicua transcriptional repressor): IAGP from ClinVar PMID:25741868
- CSTB (cystatin B): IAGP from ClinVar PMID:15483648; IAGP from ClinVar PMID:25741868; IAGP from ClinVar PMID:28492532
- EPM2A (EPM2A glucan phosphatase, laforin): IAGP from ClinVar PMID:14722920; IAGP from ClinVar PMID:20738377; IAGP from ClinVar PMID:25741868; 1 more
- FOXP1 (forkhead box P1): IAGP from ClinVar PMID:28492532
- GJB1 (gap junction protein beta 1): IAGP from ClinVar PMID:10234007
- HCN1 (hyperpolarization activated cyclic nucleotide gated potassium channel 1): IAGP from ClinVar PMID:25741868
- HNRNPU (heterogeneous nuclear ribonucleoprotein U): IAGP from ClinVar PMID:25741868
- KARS1 (lysyl-tRNA synthetase 1): IAGP from ClinVar PMID:23596069
- MC4R (melanocortin 4 receptor): IAGP from ClinVar PMID:10199800
- MED29 (mediator complex subunit 29): IAGP from ClinVar PMID:25741868
- MOCS2 (molybdenum cofactor synthesis 2): IAGP from ClinVar PMID:10053004
- MT-ND6 (mitochondrially encoded NADH dehydrogenase 6): IAGP PMID:20019223
- MYT1L (myelin transcription factor 1 like): IAGP from ClinVar PMID:25741868
- NKX2-5 (NK2 homeobox 5): IAGP from ClinVar PMID:25741868
- PMP22 (peripheral myelin protein 22): EXP from CTD PMID:17275665
- POMC (proopiomelanocortin): EXP from CTD PMID:6088243
- PPP2R5D (protein phosphatase 2 regulatory subunit B'delta): IAGP from ClinVar PMID:25533962
- PRICKLE2 (prickle planar cell polarity protein 2): IAGP from ClinVar PMID:25741868
- RAPGEF2 (Rap guanine nucleotide exchange factor 2): EXP from CTD PMID:29507423
- RYR2 (ryanodine receptor 2): IAGP from ClinVar PMID:25741868
- SAMD12 (sterile alpha motif domain containing 12): EXP from CTD PMID:29507423
- SCARB2 (scavenger receptor class B member 2): IAGP from ClinVar PMID:17576681; IAGP from ClinVar PMID:18308289; IAGP from ClinVar PMID:19847901; 4 more
- SCN1A (sodium voltage-gated channel alpha subunit 1): EXP from CTD PMID:12907273; IAGP from ClinVar PMID:28492532
- SCN2A (sodium voltage-gated channel alpha subunit 2): IAGP from ClinVar PMID:25741868
- SETD1B (SET domain containing 1B, histone lysine methyltransferase): IAGP from ClinVar PMID:25741868
- SETD2 (SET domain containing 2, histone lysine methyltransferase): IAGP from ClinVar PMID:28492532
- SF1 (splicing factor 1): IAGP from ClinVar PMID:25741868
- SLC6A1 (solute carrier family 6 member 1): IAGP from ClinVar; IAGP from ClinVar PMID:28492532
- STXBP1 (syntaxin binding protein 1): EXP from CTD PMID:18469812
- TANGO2 (transport and golgi organization 2 homolog): IAGP from ClinVar PMID:25741868
- TNRC6A (trinucleotide repeat containing adaptor 6A): EXP from CTD PMID:29507423

Further genes annotated to more specific terms (91):
ABCA2, ADRA2B, AFG3L2, ASAH1, ATN1, ATP1A3, BRD2, CACNA1A, CACNB4, CAPRIN1, CDH1, CERS1, CHD2, CHRNA7, CILK1, CLCN2, CLN3, CLN5, CLN6, CNTN2, DIRAS1, DNAJC5, DNM1, EFHC1, EPM2A-DT,
FBN2, FMR1, GABRA1, GOSR2, GRIA3, IL1A, IL1B, IQSEC2, JMJD1C, JMJD1C-AS1, JRK, KCNC1, KCND2, KCNH8, KCTD7, KIT, LIMK1, LMNB2, LOC126862578, LOC129997381, LOC130009913, LRRC37A2, MARCHF6, MED11, MED27,
MT-CYB, MT-TF, MT-TH, MT-TI, MT-TK, MT-TL1, MT-TP, MT-TR, MT-TS1, MT-TS2, NEU1, NHLRC1, NPRL3, OPTN, POLG, POLGARF, PRDM8, PRICKLE1, PRICKLE2-AS1, PRKD1, PRNP, RBFOX1, SACS, SCN1A-AS1, SCN1B,
SCN3A, SCN8A, SCN9A, SEMA6B, SERPINB7, SERPINI1, SLC25A22, SLC7A6OS, SNX27, SRGAP2, STARD7, TBC1D24, TPP1, TSC1, TWNK, YEATS2

Identifier: DOID:9005154
Synonyms: cryptogenic myoclonic epilepsies; Cryptogenic Myoclonic Epilepsy; idiopathic myoclonic epilepsies; Idiopathic Myoclonic Epilepsy; myoclonia epileptica; Myoclonic Absence Epilepsies
Parent terms: is a epilepsy; is a Myoclonus
Child terms with annotated genes: familial encephalopathy with neuroserpin inclusion bodies (2); myoclonic-atonic epilepsy (15); Dravet syndrome (7); familial adult myoclonic epilepsy (8); early myoclonic encephalopathy (11); juvenile myoclonic epilepsy (11); progressive myoclonus epilepsy (54); Myoclonic Epilepsy, Familial Infantile (2); NEURODEGENERATION WITH DEVELOPMENTAL DELAY, EARLY RESPIRATORY FAILURE, MYOCLONIC SEIZURES, AND BRAIN ABNORMALITIES (1)
